Organism: Mus musculus
Source: miEAA, miRWalk GO mature

microRNAs (2):
mmu-miR-181a-5p, mmu-miR-223-3p

microRNA set: GO0015271 outward rectifier potassium channel activity
